ERF (ETS2 repressor factor)
Homo sapiens, ChEA3 tissue library, circulatory

Content: genes co-expressed with the factor in samples of this tissue

Co-expressed genes (300):
FIZ1, HDAC7, CNOT3, SF3A2, SH3GL1, TGFB1, BAG6, PTMS, BAHD1, CIC, PCGF2, UBQLN4, MEN1, ZMIZ2, PRR14, REPIN1, ATXN2L, MLLT1, ZNF428, MARK4, ATN1, HNRNPUL1, RAB11B, HSF1, CCDC85B,
CCDC97, ZNF358, PYCR2, PIAS3, GRAMD1A, PRR12, GORASP1, CHERP, CDH24, XRCC1, MARCKSL1, ARHGAP23, RAVER1, MBD6, CARM1, CYB561, PTPN23, C20orf96, USP21, PSKH1, ZNF384, FBXL19, ATXN7L3, TRAF7, ZSWIM9,
MTA1, PRKD2, RXRB, MVB12A, RNF44, GSK3A, TCF3, BBC3, MOV10, TBKBP1, SETD1A, STRN4, PRRC2A, PRCC, RPL28, PTOV1, ZNF512B, MAP3K11, SLC25A6, HSPB1, GGA3, WIZ, MAP2K7, GRK2, CPSF1,
GLYR1, TAF1C, MBOAT7, CTDNEP1, ZNF768, GIT1, RNPEPL1, CIZ1, SLC45A3, RANBP10, PIP5K1C, RPL29, RELA, TRIM62, DGKZ, EPN1, PBX2, SYMPK, TRIM47, KHSRP, PPP6R1, PXN, DLGAP4, MED15, ZBTB45,
EML3, SSBP4, FOXP4, DYRK1B, GTF2H4, ZNF628, NOP53, CYTH2, CHTF8, PLAGL2, PNPLA2, MEX3A, CASKIN2, INTS15, SZRD1, COASY, SHKBP1, RFX1, ULK1, KXD1, PYGO2, ZMYM3, TSC2, MAP1S, ENTREP3,
DAB2IP, FSCN1, CRIP2, TBC1D13, ZNF865, PPT2, FHIP2B, ATAT1, PRKAR1B, FBRS, NDOR1, ACIN1, CSNK1D, MARK2, CRTC2, SELENON, DMTN, XAB2, ARAP3, ZNF76, ZNF513, TNFAIP1, CSK, ZNF580, PCNX3,
DNAJC4, CMIP, DCAF15, FAAP100, PAK4, LRCH4, TMEM94, ANAPC2, ZDHHC8, NHSL3, RAB1B, MED16, WDR24, DAP, MAPK3, MYPOP, MAP7D1, TMEM39B, FAM171A1, UBE2I, INKA1, CLPTM1, PIDD1, POM121, FBXO10,
SCAF1, NUP62, MAPK7, RPL18A, SMARCA4, CLCN7, ZNF524, TMEM259, SHC1, ZC3H3, ZNF282, FAM89B, MED25, PATZ1, UBALD1, NAA60, HDAC10, ZNF618, STARD3, INPPL1, SPINDOC, DNAAF5, AP2A2, CLDN15, PEX14,
SMARCB1, MATCAP1, SPATC1L, PLCG1, SCAMP4, CCNJL, HOXD4, ELF4, PPP1R9B, TBC1D17, EFNA4, ZNF579, SLC12A9, WDTC1, AKAP8L, CADM4, SUGP1, RAI1, PTBP1, TAB1, GTF2F1, S100A16, ZNF687, WDR6, DNAJC30,
HOMER3, FGD1, UQCRFS1P1, BAX, DNM2, SPPL2B, RUSC1, SAMD10, REXO1, COL18A1, NECTIN2, MICALL1, RAB11FIP3, MINK1, KLF16, ZNF575, HOXA4, ZNF598, SCAMP2, RARA, VPS37C, GAS2L1, DOK3, NAPA, ZSWIM4,
COPE, NPRL3, NKIRAS2, RHOG, SPHK2, SAMD1, GNAS, FIGNL2, ATG9A, MVB12B, CHMP6, NHERF2, MSTO2P, C1orf226, NCKAP5L, ORAI1, VPS9D1, TTYH3, RGL2, GRINA, MDK, TBC1D10B, KMT2B, FBRSL1, GNAI2,
HECTD3, ZNF362, SART1, LDB1, MED24, PRKCSH, VPS37B, C1QTNF5, RNF208, ESAM, RAB5C, NFATC1, ATF6B, ACTN4, CC2D1A, JUP, PRAG1, RAPGEFL1, SIPA1, SUFU, JAG2, ZBTB12, TAOK2, BTBD2, U2AF2
